# endothelial cell of respiratory system lymphatic vessel, lung

Organism: Homo sapiens
Source: Human Reference Atlas ASCT+B tables
Organ: lung
References: Heitzman, E. Robert, Bedros Markarian, Ira Berger, and Edwin Dailey. “The Secondary Pulmonary Lobule: A Practical Concept for Interpretation of Chest Radiographs.” Radiology 93, no. 3 (September 1, 1969): 507–12. https://doi.org/10.1148/93.3.507.; https://doi.org/10.1148/93.3.507; Lynne Reid. “The Secondary Lobule in the Adult Human Lung, with Special Reference to Its Appearance in Bronchograms.” Thorax 13, no. 2 (June 1, 1958): 110. https://doi.org/10.1136/thx.13.2.110.; https://doi.org/10.1136/thx.13.2.110

Gene markers (6):
- CCL21 (C-C motif chemokine ligand 21)
- CLDN5 (claudin 5)
- ECSCR (endothelial cell surface expressed chemotaxis and apoptosis regulator)
- LYVE1 (lymphatic vessel endothelial hyaluronan receptor 1)
- MMRN1 (multimerin 1)
- PROX1 (prospero homeobox 1)

Protein markers (3):
PECAM1, PROX1, LYVE1

Located in: respiratory system lymphatic vessel endothelium
